# ZBTB11 (zinc finger and BTB domain containing 11)

Organism: Homo sapiens
Source: ChEA3 tissue library, fibroblast
Content: genes co-expressed with the factor in samples of this tissue

Co-expressed genes (300):
RLIM, BIRC6, MATR3, RLF, RANBP2, HECTD1, NRSN1, MED13, CHD1, CLTC, DST, ZFR, SF3B1, CEP85L, HERC1, KIDINS220, CLASP2, KLHL11, RALGAPA1, ZDBF2, XPR1, APC, BCL2L1, MGA, FBXW7,
BLTP1, CAND1, CPEB4, DDX6, SMCHD1, MIA3, AKAP11, TAOK1, PPP4R2, TET2, KIF5B, GPRIN3, PHF3, ANKRD17, MYT1L, WDFY3, UBE3A, KRTAP5-2, RGPD5, ASH1L, KRT8P46, PANK3, RBM15, DICER1, KIF5C,
NRIP1, SETX, SBF2, LNPEP, VPS13C, RC3H2, SPG11, RRM2B, SCAF8, MIER3, SECISBP2L, SLF2, UBR1, PCM1, UBR5, CSRNP3, NBAS, ZNF91, ZNF776, JMY, ZC3H6, HIPK3, PPM1L, FER, IGF1,
VCPIP1, RBM39, FRYL, DYRK1A, AFF4, CEP350, RORA, IKZF2, DDHD1, UBR3, SPTBN1, GRM5, DUSP8, TTBK1, CTNNB1, RABEP1, FEM1B, DUSP26, NCAM2, PIK3R1, SACS, MRPS30, KLHL15, RALGAPB, CRY2,
BRAF, CLCN4, ZNF24, RRN3, AFTPH, BTBD1, U2SURP, SETD2, HLF, RUFY3, CHD8, AC012078.2, ZBTB37, GPHN, DDX3X, UBC, FBXW11, CEP120, BDP1, FBXO28, CANX, TCF20, FOXK1, YTHDC1, BRWD1,
CAMK4, SNAP25, DNAJA2, TMOD2, PEG10, RARB, STRN, CERS6, AKAP9, APPL1, SYNE1, DCLK1, ZNF274, ZNF805, LMTK2, ARHGAP5, CEP192, TASOR2, BACH1, MIB1, DNM3, ZNF451, LMBRD2, SFPQ, WAC,
RP11-69M1.1, MTCL3, ZNF460, PPARGC1A, RSRC2, KMT2A, CTD-3148I10.9, HAPSTR1, RP11-104D21.2, PDE4D, PPM1D, RP11-49E18.1, AC087350.1, STMN4, NCOA1, ZHX1, RIMBP2, TLK2, BTAF1, ATR, CASP8AP2, NCKAP1, SNAP91, ACBD3, LATS1,
HNRNPU, KIF1B, PCSK1N, SESN3, SCD5, PLCG2, DIP2B, CRY1, PHC3, CAMSAP2, AP1G1, GAPVD1, HELZ, CHD6, ITPR1, DYNC1H1, RMND5A, ALG10B, MYCBP2, TBC1D12, ITCH, SLC23A2, SRGAP3, KMT2C, ARHGEF12,
PRKDC, HIVEP2, ALS2, TMF1, TRIP12, SPIRE1, MKLN1, TRAPPC8, ZBTB40, DLX1, SOCS4, WAPL, PSD3, SLC30A9, NUFIP2, BP-21264C1.1, ROBO1, HSPA4L, RB1CC1, RGPD8, TRUB1, CTDSPL2, CNTN1, PRKD3, TRPS1,
DHX9, MARCHF7, AEN, VPS13D, DDX17, SMG1P3, SLMAP, SP4, NBEA, NECAP1, MTMR9, RRAGD, USP37, ADGRB3, EXOC4, CYFIP2, TAF2, USP32, PCLO, PRKAA1, TMOD3, KIF3A, ZNF844, LRIG2, ACSL3,
OGA, RP11-614F17.1, FAT3, VPS41, MAP3K10, HNRNPC, LRRC37A15P, SP3, NRXN2, ARHGAP12, ACAP2, LIN7A, HSPA8, ABCD3, BLTP3B, TULP4, PGBD1, ZBTB10, SMAD5, FOXN2, ZC3H11A, OR10V2P, MICU3, LRBA, FBXO21,
FAT1, FBXL21P, GAS2L3, DIS3, KDM5B, PLCXD2, CEP57, ALMS1, CEP170, CPE, USP47, EGLN1, OXR1, ZNF644, DMXL1, HEATR5B, RP3-403A15.5, DLX2, SEC23A, TPR, SYNJ1, RNF169, ATM, PTPN4, SNX27
